# androgen catabolic process

Organism: Bos taurus
Source: Gene Ontology annotations
Aspect: biological process
Evidence codes: IEA electronic annotation

The chemical reactions and pathways resulting in the breakdown of androgens, C19 steroid hormones that can stimulate the development of male sexual characteristics.

Genes annotated directly (2):
- SPP1 (secreted phosphoprotein 1): involved in, IEA
- CYP19A1 (cytochrome P450 family 19 subfamily A member 1): involved in, IEA

Identifier: GO:0006710
Synonyms: androgen breakdown; androgen catabolism; androgen degradation
Parent terms: is a steroid catabolic process; is a androgen metabolic process; is a hormone catabolic process
